Organism: Mus musculus
Source: Alliance of Genome Resources disease annotations
Evidence codes: IEA electronic annotation; TAS traceable author statement

Associated genes (1):
- Gnas (GNAS complex locus): implicated, TAS (Gnas<tm1Gwa>) PMID:21747923 | implicated via orthology, IEA based on GNAS (Hsa)

Disease: pseudopseudohypoparathyroidism
A pseudohypoparathyroidism characterized by a lack of resistance to parathyroid hormone or other hormones along with the constellation of clinical features referred to as Albright hereditary osteodystrophy and that has material basis in a mutation resulting in loss of function of the Gs-alpha isoform of the GNAS gene on the paternal allele. This results in expression of the Gs-alpha protein only from the maternal allele.
Identifier: DOID:4183
Synonyms: Albright Hereditary Osteodystrophy without Multiple Hormone Resistance; normocalcemic pseudohypoparathyroidism; PPHP; Pseudopseudo Hypoparathyroidism; pseudo pseudohypoparathyroidism
Parent terms: is a pseudohypoparathyroidism
